# miR-376-3p (seed UCAUAGA)

Organism: Homo sapiens
Source: TargetScanHuman 8.0
Method: default predictions from seed matches in 3' UTRs; a lower score predicts stronger repression

Members: hsa-miR-376a-3p AUCAUAGAGGAAAAUCCACGU; hsa-miR-376b-3p AUCAUAGAGGAAAAUCCAUGUU

Cumulative weighted context++ score -0.4 or lower (27):
- ATP6V1G1 (ATPase H+ transporting V1 subunit G1)
- BTAF1 (B-TFIID TATA-box binding protein associated factor 1)
- CASP8 (caspase 8)
- CRISPLD2 (cysteine rich secretory protein LCCL domain containing 2)
- ELF1 (E74 like ETS transcription factor 1)
- EVA1C (eva-1 homolog C)
- GPR180 (G protein-coupled receptor 180)
- HNRNPA0 (heterogeneous nuclear ribonucleoprotein A0)
- KHDRBS3 (KH RNA binding domain containing, signal transduction associated 3)
- KLF15 (KLF transcription factor 15)
- MARCHF11 (membrane associated ring-CH-type finger 11)
- NME2 (NME/NM23 nucleoside diphosphate kinase 2)
- PDIA6 (protein disulfide isomerase family A member 6)
- PEX12 (peroxisomal biogenesis factor 12)
- PLEKHA5 (pleckstrin homology domain containing A5)
- PON2 (paraoxonase 2)
- PRKACB (protein kinase cAMP-activated catalytic subunit beta)
- PTHLH (parathyroid hormone like hormone)
- PTMA (prothymosin alpha)
- RBM7 (RNA binding motif protein 7)
- RBMS1 (RNA binding motif single stranded interacting protein 1)
- RHBDL2 (rhomboid like 2)
- RYBP (RING1 and YY1 binding protein)
- SEC22A (SEC22 homolog A, vesicle trafficking protein)
- SIDT2 (SID1 transmembrane family member 2)
- SREK1IP1 (SREK1 interacting protein 1)
- ZNF80 (zinc finger protein 80)

Score from -0.4 to -0.2 (75):
- PPP1R10 (protein phosphatase 1 regulatory subunit 10)
- CRISPLD1 (cysteine rich secretory protein LCCL domain containing 1)
- LAYN (layilin)
- UST (uronyl 2-sulfotransferase)
- LMBR1 (limb development membrane protein 1)
- ATP13A3 (ATPase 13A3)
- NFKBIZ (NFKB inhibitor zeta)
- GPX8 (glutathione peroxidase 8 (putative))
- HAS2 (hyaluronan synthase 2)
- GLRA3 (glycine receptor alpha 3)
- NDNF (neuron derived neurotrophic factor)
- ZFP69B (ZFP69 zinc finger protein B)
- SEPTIN7 (septin 7)
- DUSP18 (dual specificity phosphatase 18)
- RASA1 (RAS p21 protein activator 1)
- MACROD2 (mono-ADP ribosylhydrolase 2)
- TMTC4 (transmembrane O-mannosyltransferase targeting cadherins 4)
- RUVBL1 (RuvB like AAA ATPase 1)
- RAB15 (RAB15, member RAS oncogene family)
- CLVS2 (clavesin 2)
- SGK3 (serum/glucocorticoid regulated kinase family member 3)
- GALNTL6 (polypeptide N-acetylgalactosaminyltransferase like 6)
- GRIK2 (glutamate ionotropic receptor kainate type subunit 2)
- RAPGEFL1 (Rap guanine nucleotide exchange factor like 1)
- KLHL36 (kelch like family member 36)
- SCOC (short coiled-coil protein)
- METTL21A (methyltransferase 21A, HSPA lysine)
- DLX5 (distal-less homeobox 5)
- IPMK (inositol polyphosphate multikinase)
- CABIN1 (calcineurin binding protein 1)
- SGMS1 (sphingomyelin synthase 1)
- BEND4 (BEN domain containing 4)
- PARD6B (par-6 family cell polarity regulator beta)
- HERPUD1 (homocysteine inducible ER protein with ubiquitin like domain 1)
- HYCC2 (hyccin PI4KA lipid kinase complex subunit 2)
- SLC6A1 (solute carrier family 6 member 1)
- FBXO11 (F-box protein 11)
- EXOSC10 (exosome component 10)
- DDHD1 (DDHD domain containing 1)
- EML1 (EMAP like 1)
- BRWD1 (bromodomain and WD repeat domain containing 1)
- USP49 (ubiquitin specific peptidase 49)
- IMPG1 (interphotoreceptor matrix proteoglycan 1)
- NEK10 (NIMA related kinase 10)
- FERMT2 (FERM domain containing kindlin 2)
- CDK19 (cyclin dependent kinase 19)
- OTUD3 (OTU deubiquitinase 3)
- RBM41 (RNA binding motif protein 41)
- KPNA4 (karyopherin subunit alpha 4)
- CHD9 (chromodomain helicase DNA binding protein 9)
- WIPI2 (WD repeat domain, phosphoinositide interacting 2)
- PGAM5 (PGAM family member 5, mitochondrial serine/threonine protein phosphatase)
- C8orf44-SGK3 (C8orf44-SGK3 readthrough)
- EZR (ezrin)
- STC1 (stanniocalcin 1)
- CEBPB (CCAAT enhancer binding protein beta)
- PDE8A (phosphodiesterase 8A)
- BCL2L11 (BCL2 like 11)
- EIF4B (eukaryotic translation initiation factor 4B)
- HDDC2 (HD domain containing 2)
- MAN1C1 (mannosidase alpha class 1C member 1)
- VPS54 (VPS54 subunit of GARP complex)
- CLASP2 (cytoplasmic linker associated protein 2)
- DSCAML1 (DS cell adhesion molecule like 1)
- VPS37B (VPS37B subunit of ESCRT-I)
- DLAT (dihydrolipoamide S-acetyltransferase)
- GRAMD2B (GRAM domain containing 2B)
- GAL3ST4 (galactose-3-O-sulfotransferase 4)
- KIAA0825 (KIAA0825)
- KLHDC9 (kelch domain containing 9)
- TEFM (transcription elongation factor, mitochondrial)
- PIK3CB (phosphatidylinositol-4,5-bisphosphate 3-kinase catalytic subunit beta)
- TSN (translin)
- ELOVL7 (ELOVL fatty acid elongase 7)
- VPS13B (vacuolar protein sorting 13 homolog B)

Score weaker than -0.2, or not scored (156):
GRIK3, CCDC120, CTBP2, SP1, MELK, ENAH, ZBTB10, UBE2D2, GRIN3A, ZC3H4, LIN9, LAMC1, SRGAP3, GRM5, ABRAXAS2, MUC19, BMPR2, BPTF, BAG4, NRP1, SEMA4C, IP6K1, ZSWIM5, BNC1, PDS5A,
FGFR1, CCSER1, HOXC8, HELZ, FOXJ3, PEX5L, CAPZA1, COPS7A, ADAT2, SLC7A11, ABI2, ZFHX3, KIF24, RNF20, CNKSR3, TIAM1, PYGO1, STON2, ELP5, IGSF3, IL1RAPL1, LNPEP, UBE2W, POLK, AMER2,
IPPK, FAM131B, EN2, SLC4A10, SPAG9, AIFM1, WWTR1, SENP6, ENTPD1, GRIN2A, DOK1, PGR, NIPAL1, HDAC9, VPS29, LRIG2, ANK2, KATNBL1, SRSF1, CDC123, STRN3, GLIPR1, PITPNM2, SLC4A4, JCAD,
TMIGD1, TTC33, CDK5R1, PCDH12, VASP, MED1, TRIM13, HBEGF, DCAF5, JAKMIP2, HCN1, PIK3R1, MYH9, MGA, LDAH, ITGB8, NDC1, PRKCE, TET1, RAD54L2, PALS1, ATG2A, DCP1A, NUFIP2, HUNK,
HES5, CDH6, EID1, WNT2B, NPNT, NABP1, SUGT1, INSIG2, TBX20, AAK1, GPC6, CCDC144A, DDB2, HIF1A, BEND6, SATB1, NAA50, ENPEP, ARMC5, LRP12, PCDH17, AGO2, SENP2, MBD5, SNX27,
PLAG1, NDST1, GAB1, KCTD20, CUX2, FLG2, XPR1, CNOT2, BRWD3, OPN5, ABCD2, POP1, GPC4, DSC1, TFCP2L1, KLF12, PRKD1, RBM18, PPP1R3F, IGF1R, DYRK2, ZBTB7A, EBF2, KPNB1, SLIT2,
CRIP3, SETD7, PAX6, CCNJ, GPR22, MFSD6
